GO0071480 cellular response to gamma radiation
Homo sapiens, miEAA, miRWalk GO mature

microRNAs (30):
hsa-let-7b-5p hsa-let-7c-5p hsa-let-7f-5p hsa-let-7g-5p hsa-miR-100-5p hsa-miR-101-3p hsa-miR-101-5p hsa-miR-122-5p hsa-miR-124-3p hsa-miR-133a-3p hsa-miR-181a-5p hsa-miR-183-5p hsa-miR-18a-5p hsa-miR-192-5p hsa-miR-19b-3p hsa-miR-200a-3p hsa-miR-215-5p hsa-miR-23b-3p hsa-miR-26b-5p hsa-miR-30a-5p hsa-miR-3144-3p hsa-miR-374a-5p hsa-miR-375-3p hsa-miR-421 hsa-miR-484
hsa-mir-491 hsa-miR-491-5p hsa-miR-630 hsa-miR-92a-3p hsa-miR-93-3p
